GO term: acetylcholinesterase activity
Species: Caenorhabditis elegans
Database: Gene Ontology annotations
Description: Catalysis of the reaction: acetylcholine + H2O = choline + acetate.
Identifier: GO:0003990
Parent terms: is a cholinesterase activity
Aspect: molecular function
Evidence codes: IBA biological aspect of ancestor; IDA direct assay; IEA electronic annotation; IMP mutant phenotype

Genes annotated directly (2):
- ace-1 (Acetylcholinesterase 1): enables, IMP PMID:10438595; IDA PMID:10891266; IDA PMID:8144590; IEA; 1 more
- ace-3 (Carboxylic ester hydrolase): enables, IDA PMID:10891266; IDA PMID:3272166; IEA; IBA
